# PKN2 (protein kinase N2)

Organism: Homo sapiens
Source: KEA3, HIPPIE library
Content: binding partners from HIPPIE

Interacting proteins (89):
NCK2, ZNF785, ERLIN1, SGPL1, CETN1, EFTUD2, DEF8, USP11, TGFBR2, NEDD4, TMUB1, LSM3, KTN1, LSM2, PTEN, CPAP, UNK, EIF3G, PTPN13, HSP90AB1, PCM1, HSCB, LSM6, EEF1E1, ELAVL1,
EEF1G, NCK1, TRMT1L, RARS1, SOAT1, HAVCR2, CCDC136, WDR20, PPM1B, PLCG1, MYO9B, CEP19, CCT6A, LAMP1, MARS1, HDAC5, HECW2, HSP90AA1, CEP162, PKN2, SKAP1, CHGB, VAPB, LARS1, CKAP4,
SNW1, ATP2A2, RABL3, PDPK1, RUFY1, TRAM1, DARS1, CDH1, RHOA, PDK1, EEF1A1, IARS1, AKT1, CEP128, CEP44, MAP3K2, SINHCAF, EPRS1, SYK, BTF3, CEBPA, CETN2, DFFB, AHSA1, CASP3,
SH3RF1, WDR74, LSM7, PPIAL4A, CAMKV, CYP1A1, GOPC, RPE, PPIB, EZR, ACBD3, CDC5L, THBS3, LSM4
